# Diseases of hair and hair follicles

Organism: Homo sapiens
Source: Enrichr library PheWeb 2019
Set type: genes mapped to variants associated with a trait
Resource: http://pheweb.sph.umich.edu/

Genes (26):
- SERPINB8 (serpin family B member 8)
- KCNJ2 (potassium inwardly rectifying channel subfamily J member 2)
- FSCB (fibrous sheath CABYR binding protein)
- CDH18 (cadherin 18)
- EFNB2 (ephrin B2)
- ZNF385D (zinc finger protein 385D)
- TYW1 (tRNA-yW synthesizing protein 1 homolog)
- PTEN (phosphatase and tensin homolog)
- BMP7 (bone morphogenetic protein 7)
- EMP2 (epithelial membrane protein 2)
- RIT2 (Ras like without CAAX 2)
- RP11-322L20.1
- PARD3B (par-3 family cell polarity regulator beta)
- KRT78 (keratin 78)
- PLAAT1 (phospholipase A and acyltransferase 1)
- GALNT13 (polypeptide N-acetylgalactosaminyltransferase 13)
- BNC2 (basonuclin zinc finger protein 2)
- TPCN2 (two pore segment channel 2)
- KRT79 (keratin 79)
- PAH (phenylalanine hydroxylase)
- TPK1 (thiamin pyrophosphokinase 1)
- NOS3 (nitric oxide synthase 3)
- ZEB2 (zinc finger E-box binding homeobox 2)
- ATP13A5 (ATPase 13A5)
- SPIDR (scaffold protein involved in DNA repair)
- FAM181B (family with sequence similarity 181 member B)
